Organism: Homo sapiens
Source: Enrichr library DisGeNET
Set type: genes associated with a disease
Resource: https://www.disgenet.org

Genes (52):
- PIGR (polymeric immunoglobulin receptor)
- BUB1B (BUB1 mitotic checkpoint serine/threonine kinase B)
- TMEM231 (transmembrane protein 231)
- MXI1 (MAX interactor 1, dimerization protein)
- TSC1 (TSC complex subunit 1)
- REN (renin)
- TSC2 (TSC complex subunit 2)
- AQP1 (aquaporin 1 (Colton blood group))
- BIRC6 (baculoviral IAP repeat containing 6)
- STAT6 (signal transducer and activator of transcription 6)
- PKD2 (polycystin 2, transient receptor potential cation channel)
- PKHD1 (PKHD1 ciliary IPT domain containing fibrocystin/polyductin)
- OFD1 (OFD1 centriole and centriolar satellite protein)
- ESCO2 (establishment of sister chromatid cohesion N-acetyltransferase 2)
- CASR (calcium sensing receptor)
- ETFA (electron transfer flavoprotein subunit alpha)
- MKS1 (MKS transition zone complex subunit 1)
- ANKS6 (ankyrin repeat and sterile alpha motif domain containing 6)
- FGF7 (fibroblast growth factor 7)
- DNAH8 (dynein axonemal heavy chain 8)
- CFTR (CF transmembrane conductance regulator)
- PROM1 (prominin 1)
- GLIS3 (GLIS family zinc finger 3)
- EPO (erythropoietin)
- ETFDH (electron transfer flavoprotein dehydrogenase)
- PEX5 (peroxisomal biogenesis factor 5)
- PKD1 (polycystin 1, transient receptor potential channel interacting)
- GATA3 (GATA binding protein 3)
- ETFB (electron transfer flavoprotein subunit beta)
- SEC63 (SEC63 protein translocation regulator)
- MKKS (MKKS centrosomal shuttling protein)
- BICC1 (BicC family RNA binding protein 1)
- ALG9 (ALG9 alpha-1,2-mannosyltransferase)
- PRKCSH (PRKCSH beta subunit of glucosidase II)
- PEX12 (peroxisomal biogenesis factor 12)
- ZNF423 (zinc finger protein 423)
- STAT3 (signal transducer and activator of transcription 3)
- PRKD1 (protein kinase D1)
- NEK1 (NIMA related kinase 1)
- EYA1 (EYA transcriptional coactivator and phosphatase 1)
- CDC25A (cell division cycle 25A)
- TGFA (transforming growth factor alpha)
- VHL (von Hippel-Lindau tumor suppressor)
- SCT (secretin)
- CPT2 (carnitine palmitoyltransferase 2)
- NPHP3 (nephrocystin 3)
- SIX1 (SIX homeobox 1)
- RCC1 (regulator of chromosome condensation 1)
- WDR35 (WD repeat domain 35)
- HNF1B (HNF1 homeobox B)
- EXO1 (exonuclease 1)
- GANAB (glucosidase II alpha subunit)

Set: Polycystic Kidney - body part
